Organism: Drosophila melanogaster
Source: FlyBase phenotype annotations (phenotypic class, or the anatomical structure affected)

Genes whose perturbation gives this phenotype (53):
- Act88F (Actin 88F): Act88F<6> PMID:15075240; Act88F<G268D> PMID:20452215
- amx (almondex): amx<ΔCDS> PMID:34905536
- ap (apterous): ap<rK568> PMID:11076753; ap<4> PMID:11076753; ap<hs.PB> PMID:12921740
- Atpalpha (Na pump alpha subunit): Atpα<DTS1> PMID:12598616
- br (broad): br<rbp-5> PMID:10547365; br<rbp-5> PMID:9013928; br<rbp-1> PMID:9013928; 1 more
- cac (cacophony): cac<E(TS2)1> (heat sensitive) PMID:12750329
- CanB2 (Calcineurin B2): CanB2<EP774> (P-stage) PMID:12538857; CanB2<EP774> PMID:16297904; CanB2<EP774> PMID:12538857
- ChAT (Choline acetyltransferase): ChAT<ts1> PMID:10640324
- comt (comatose): comt<6> (heat sensitive) PMID:12867522
- dao (down and out): dao<g1> PMID:20212103
- ebd1 (earthbound 1): ebd1<240>; ebd1<240> PMID:21399610
- ebd2 (earthbound 2): ebd2<136> PMID:21399610; ebd2<136>
- ewg (erect wing): ewg<4> PMID:8565844; ewg<1> PMID:22028028; ewg<1> PMID:8565844
- fln (flightin): fln<0> PMID:11134077
- Flutter (Flutter): Flutter<1> PMID:6811687
- flw (flapwing): flw<1> PMID:6811687; flw<2> PMID:6811687; flw<4> PMID:6811687; 1 more
- ifm(2)RS1: ifm(2)RS1<1> PMID:17546092
- ifm(2)RS2: ifm(2)RS2<1> PMID:17546092
- ifm(2)RS3: ifm(2)RS3<1> PMID:17546092
- ifm(2)RS4: ifm(2)RS4<1> PMID:17546092
- ifm(2)RS5: ifm(2)RS5<1> PMID:17546092
- ifm(2)RS6: ifm(2)RS6<1> PMID:17546092
- ifm(2)RU3: ifm(2)RU3<8> PMID:17546092; ifm(2)RU3<1> PMID:10471711; ifm(2)RU3<7> PMID:17546092
- ifm(2)RU4: ifm(2)RU4<1> PMID:10471711
- ifm(2)RU5: ifm(2)RU5<1> PMID:10471711
- ifm(2)RU6: ifm(2)RU6<1> PMID:10471711
- ifm(2)RU7: ifm(2)RU7<1> PMID:10471711
- ifm(2)RU8: ifm(2)RU8<1> PMID:10471711
- Mef2 (Myocyte enhancer factor 2): Mef2<65> PMID:7556894; Mef2<65> PMID:9806776; Mef2<113> PMID:9806776; 1 more
- Mhc (Myosin heavy chain): Mhc<ifm(2)RU2-13> PMID:17546092; Mhc<ifm(2)RU2-13>; Mhc<S1> (heat sensitive) PMID:15051736; 20 more
- mib2 (mind bomb 2): mib2<S1259> (adult stage) PMID:28282454; mib2<S1259> (P-stage) PMID:28282454; mib2<S1456> (P-stage) PMID:28282454; 1 more
- myd (mayday): myd<3PM71> PMID:33667157
- mys (myospheroid): mys<ts93> (heat sensitive) PMID:6811687
- N (Notch): N<l1N-ts1> PMID:9502718
- para (paralytic): para<Shu> (adult stage) PMID:27844061
- Pink1 (PTEN-induced putative kinase 1): Pink1<B9> (adult stage) PMID:33966044
- Scgdelta (Sarcoglycan delta): Scgδ<840> PMID:17855453; Scgδ<28> PMID:17855453
- sei (seizure): sei<1> PMID:20212103
- SERCA (Sarco/endoplasmic reticulum Ca(2+)-ATPase): SERCA<Kum170> (heat sensitive) PMID:15520268; SERCA<Kum170> (heat sensitive) PMID:12867522
- sgll (sugarlethal): sgll<95> (nutrition conditional) PMID:31261385; sgll<KI.hPNPO.R116Q> PMID:35217610; sgll<KI.hPNPO.D33V> PMID:35217610
- shakB (shaking B): shakB<njP181> PMID:7892218; shakB<22> PMID:7892218; shakB<2> PMID:7892218; 6 more
- Smn (survival motor neuron): Smn<E33> PMID:17353360
- Sod1 (Superoxide dismutase 1): Sod1<n1> (adult stage) PMID:34876473
- Sply (Sphingosine-1-phosphate lyase): Sply<05091> PMID:12702658; Sply<14a> PMID:12702658
- sr (stripe): sr<P54> PMID:7479781; sr<B14.0> PMID:7479781; sr<P48> PMID:7479781; 4 more
- stmA (stambha A): stmA<1> PMID:16510714
- twi (twist): twi<v50> PMID:9450935; twi<RY50> PMID:9450935; twi<v50> PMID:9806776; 3 more
- up (upheld): up<int-4> PMID:6811687
- ush (u-shaped): ush<1513> PMID:12782269
- VAChT (Vesicular acetylcholine transporter): VAChT<Y49N> PMID:30204788
- vg (vestigial): vg<83b27-R> PMID:11740944; vg<null> PMID:22094701; vg<null> PMID:12921740; 1 more
- vtw (vertical wings): vtw<2> PMID:6811687; vtw<1>
- wupA (wings up A): wupA<hdp-2> PMID:10085296; wupA<hdp-3> PMID:34996845; wupA<hdp-3> PMID:7680094; 5 more

Phenotype: dorsal longitudinal indirect flight muscle cell
Any muscle cell (FBbt:00005074) that is part of some dorsal longitudinal indirect flight muscle (FBbt:00058883).
Identifier: FBbt:00003362
Synonyms: DLM cell; dorsal longitudinal muscle cell; dorsal medial indirect flight muscle cell; dorsal medial muscle cell; dorsal median muscle cell; dorso-longitudinal muscle cell
Parent terms: is a muscle cell of flight power muscle; part of dorsal longitudinal indirect flight muscle
Child terms with annotated genes: muscle cell of dorsal longitudinal indirect flight muscle 45a (3); muscle cell of dorsal longitudinal indirect flight muscle 45b (3); muscle cell of dorsal longitudinal indirect flight muscle 45c (4); muscle cell of dorsal longitudinal indirect flight muscle 45d (4); muscle cell of dorsal longitudinal indirect flight muscle 45e (4); muscle cell of dorsal longitudinal indirect flight muscle 45f (4)
